Set: Diamond-Blackfan anemia
Species: Homo sapiens
Database: Enrichr library Rare Diseases AutoRIF Gene Lists
Set type: genes associated with a disease
Resource: https://amp.pharm.mssm.edu/geneshot/

Genes (275):
ABO, ACADVL, ACE, ACVR2A, ADA, AKT1, ALAS2, ALDH2, AMH, AMT, ANKRD26, AP3B2, ATG5, ATM, ATR, BAD, BAG1, BAMBI, BAX, BCAT1, BCL11A, BCL2, BMF, BMI1, BRCA1,
BRCA2, CA2, CAD, CASP3, CAST, CCK, CCL3, CCL4, CCR2, CD34, CD36, CD38, CD4, CDA, CDK2, CDK4, CDK6, CDKN1A, CEACAM5, CEBPA, CHAT, CHD7, CHIA, COL3A1, CPEB1,
CRB3, CSDE1, DDIT3, DDX21, DDX41, DKC1, DPT, DYSF, EEF2, EEF2K, EGR1, ELAC2, ELANE, ENPP1, EP300, EPO, ERF, ERG, ETV6, FANCA, FANCD2, FANCG, FAS, FASLG, FGF2,
FLI1, FLT3, FLVCR1, G6PD, GALE, GAN, GATA1, GATA2, GATA4, GIGYF2, GOLGB1, GPX4, GSK3A, HAL, HAMP, HBG2, HBS1L, HLA-A, HLA-DRB1, HOMER2, HP, HRC, HRK, ICAM1, ID2,
IFI35, IK, IL2, IL6, INHA, JAK2, KCNN4, KIT, KL, KRAS, KY, L3MBTL1, LDLR, LEFTY1, LEP, LIPE, MAG, MAK, MDM2, MLH1, MMUT, MOS, MPL, MTHFR, MTOR,
MYB, MYC, MYH9, NDRG1, NFKB1, NLRP12, NMI, NODAL, NOM1, ODF2, PABPC1, PAFAH1B3, PAH, PGD, PIEZO1, PIGA, PIM1, PIP, PIR, PKLR, PNP, POLR1D, POMC, PON1, PPARA,
PRC1, PRL, PRMT3, PTF1A, PTS, RAC1, RAC3, RELA, REN, RIOX2, RNF168, RNH1, RPL10, RPL10A, RPL11, RPL12, RPL13, RPL14, RPL15, RPL17, RPL18, RPL18A, RPL19, RPL21, RPL22,
RPL23, RPL23A, RPL24, RPL26, RPL27, RPL27A, RPL29, RPL3, RPL30, RPL31, RPL32, RPL34, RPL35, RPL35A, RPL36, RPL36A, RPL36AL, RPL37, RPL38, RPL39, RPL3L, RPL4, RPL41, RPL5, RPL6,
RPL7, RPL7A, RPL8, RPL9, RPLP0, RPLP1, RPLP2, RPS10, RPS12, RPS13, RPS14, RPS15, RPS15A, RPS16, RPS17, RPS18, RPS19, RPS2, RPS20, RPS21, RPS23, RPS24, RPS25, RPS26, RPS27,
RPS27A, RPS28, RPS29, RPS3, RPS3A, RPS4X, RPS4Y1, RPS6, RPS7, RPSA, RUNX1, RYR1, RYR2, RYR3, SBDS, SCD, SCT, SEC23B, SERPINE1, SLC25A37, SLC40A1, SMAD4, SPTA1, SRP72, STAR,
STAT1, STAT3, TAL1, TCOF1, TEC, TERT, TF, TGFB1, TGFBI, TLR3, TLR9, TNF, TNFRSF10B, TP53, TPO, TRH, TSR1, TSR2, URB2, UROD, UROS, VIT, VKORC1, XRN2, ZFP36L2
